Gene list: EFM19_BREAST
Species: Homo sapiens
Database: Harmonizome dataset CCLE Cell Line Proteomics
Description: Breast Invasive Ductal Carcinoma cell line (Cancer Cell Line Encyclopedia)
Link: https://depmap.org/portal/cell_line/EFM19_BREAST
Set type: cell line
Association: gene-cell line associations by differential expression of genes across cell lines
Measurement: protein expression by mass spectrometry

Genes (341):
GPC4, C19orf47, NCOA4, ATN1, PGAP1, PSMB9, FHOD1, ATG2A, KIRREL1, RHEBP1, RTN4R, AKAP10, INPP5B, CCDC126, PUS7L, CLSTN1, LENG8, CBFB, SERINC3, CBFA2T2, PTPA, FNBP1, PFKFB4, CENPH, EMP3,
BST1, PIK3R3, PAM, PPP1R1B, SELENOT, SLC16A3, COA5, PDCD10, GFPT2, NUMBL, FASTKD2, COBL, FMC1, CDK5RAP3, FOSL1, RAB9B, NOP14, POC5, NTHL1, RASSF5, TIMM44, SH3BP5L, MANEA, QKI, SORBS2,
MACROH2A1, SYNJ2, NT5C, COPZ2, FAR1, TPST2, MAPK6, PRKCSH, MBLAC2, RBM3, TEAD4, PIK3C2B, ABR, RNF168, GTF2H3, EAPP, NUP42, GFM2, DHX30, GTF2A1, ANAPC7, PFN1, PSMA1, PCLAF, ESYT2,
NAA10, OSBPL1A, NDUFAB1, KANSL3, RELCH, RAB6B, DST, SIRPA, FIP1L1, DMAP1, DDX19A, TRAF6, TOR4A, OTUB1, PLCG2, RAB3B, TTC9C, MAPKAP1, U2SURP, ANKH, SLC25A21, SMC5, NHSL3, HLA-DRB1, PIP5K1C,
POP5, SYAP1, NIF3L1, ZSWIM9, PHKA1, ALYREF, INTS14, H2AC18, MRPL34, MBD2, RABEP1, MTX2, NELL2, ITGAV, VAMP3, SLC29A2, SERGEF, GUSB, ERI1, UNC93B1, ATP5MJ, SF3A3, H3C1, ABCC3, EEF2,
COA1, COPS7A, SIRAL2, SLC25A29, IVNS1ABP, KEAP1, SGO2, SIPA1, TAF5, BCL2L12, RPUSD3, SBF1, RELB, RNF187, CEACAM5, C2orf69, GET1, PMPCB, HPS3, ZNF629, RPS3, MAP2, LIN7A, TOR1AIP1, CDH13,
EIF5, ACTR10, TRIO, CEMIP2, STX17, LPCAT2, PEA15, SLC38A7, GSN, RIC8B, AFDN, QRSL1, TSLIG3A, STBD1, TUBA4A, RFXAP, WDR45, MRPL20, R3HCC1L, MICALL1, CLPX, PAX9, PACS1, PIR, GSTA5,
GAA, MAN2A2, UTRN, EMD, GRN, SKA3, LOX, EHBP1, POLDIP2, PPA1, CDCA3, PAGR1, MRPL51, MPLKIP, GGT7, CLASP2, PBRM1, CXXC5, CLIC3, SERBP1, COPZ1, HINT1, RAB3GAP1, GEMIN8, MED30,
ACTB, B4GALNT1, HSP90B2P, NUBP1, SPRR1B, KIF3C, SLTM, KCTD18, TMEM70, CCDC90B, ASNSD1, PTPMT1, CEP170B, EED, ABHD5, BRCA1, BRI3BP, FAM204A, CDT1, FHL3, TYMS, FTL, SUMO1, ZCCHC17, MED8,
ANKFY1, NCOA2, CD74, ADK, TDRD7, APMAP, LANCL1, MTA1, TBC1D5, MAVS, TPM1, ANKIB1, HPS6, DPP4, SIRAL1, TONSL, PURA, PCBP1, TBC1D4, SLC7A6OS, HEG1, ATOX1, DDX50, CTAGE15, CDC23,
NUFIP1, GATAD2A, CAND1, HMGB1, DAZAP1, GAK, ZNF787, SAP18, RPL32, APOL2, CCDC102A, PUF60, ATP13A3, ANKS1B, CDK3, HNRNPAB, ZBTB17, JAM3, NTAN1, SLC25A1, IFRD2, RGS3, POLG, KDM5C, ANKRD46,
DPY30, CYB5R4, FEZ2, DAB2, DDR2, HLA-A, NFE2L2, CKAP2L, PARP12, LAMA3, SFMBT1, CDH2, CTSC, SORBS3, CELF1, CANX, MAP1S, CDK5, DNTTIP2, RBMS2, PLD1, PABIR1, SH3GLB1, ADGRE5, YME1L1,
SRI, RAD18, GNAO1, LZTS1, B4GALT7, MCMBP, AP2A1, RBPMS, ZC3H11A, SCRN3, TAPBPL, TMEM267, PFN2, ZFAND2B, BLOC1S4, HDLBP, LGALSL, TMED5, UEVLD, HSPA1L, EIF5B, VDAC3, XRCC5, NELFB, TBCEL,
PRPF31, PPIA, PACC1, RTN4, PGK1, GTF3C5, ESD, MRPL54, CCDC59, KHDRBS1, ILRUN, PLAA, GNPDA2, RNF185, OPHN1, ICA1
